Organism: Saccharomyces cerevisiae S288C
Source: Gene Ontology annotations
Aspect: molecular function
Evidence codes: IEA electronic annotation

Genes annotated directly: enables, IEA (4):
DIN7, EXO1, RAD2, YEN1

Further genes annotated to more specific terms (36):
PMS1, RAD55, DNA2, TRM2, NUC1, CCE1, SPO11, RAD27, PSO2, MIP1, MMS4, NTG1, APN1, POL3, SLX4, YBL055C, APN2, MLH2, MRE11, OGG1, SAE2, MKT1, DPB4, DPB3, MRS1,
RPS3, NTG2, EXO5, SLX1, RAD10, POL31, POL2, POL32, MLH1, MUS81, RAD1

GO term: DNA nuclease activity
Catalysis of the cleavage of ester linkages within deoxyribonucleic acid.
Identifier: GO:0004536
Synonyms: deoxyribonuclease activity
Parent terms: is a nuclease activity; is a catalytic activity, acting on DNA
Child terms with annotated genes: DNA endonuclease activity (30); DNA exonuclease activity (18)
